Organism: Mus musculus
Source: miEAA, miRWalk GO mature

microRNAs (1):
mmu-miR-27a-3p

microRNA set: GO0008295 spermidine biosynthetic process
